# head bent

Organism: Caenorhabditis elegans
Source: WormBase phenotype annotations

The most anterior portion of the animal is not aligned with the axis of the body.

Genes whose perturbation gives this phenotype (4):
- unc-23 (BAG domain-containing protein): (allele) WBPaper00000031; (allele) WB:WBVar00142919; (allele) WB:WBVar00143119
- vab-10 (Calponin-homology (CH) domain-containing protein;GAR domain-containing protein;Microtubule-actin cross-linking factor 1;Nesprin-1;Spectrin beta chain): (allele) WB:WBVar00143414
- pxn-2 (Peroxidasin homolog pxn-2): (allele) WBPaper00037647
- dyc-1 (Dystrophin-like protein 1): (allele) WB:WBVar00054742

Identifier: WBPhenotype:0001294
Parent terms: is a head morphology variant
